Organism: Caenorhabditis elegans
Source: TransmiR v3, ChIP-seq

Level 1: binding at a predicted promoter (71):
cel-mir-58a, cel-mir-4929, cel-mir-8206, cel-mir-2218b, cel-mir-790, cel-mir-78, cel-mir-8212, cel-mir-799, cel-mir-36, cel-mir-5550, cel-mir-47, cel-mir-2221, cel-mir-71, cel-mir-5552, cel-mir-39, cel-mir-4816, cel-mir-2218a, cel-mir-40, cel-mir-1832b, cel-mir-354, cel-mir-4938, cel-mir-254, cel-mir-788, cel-mir-60, cel-mir-2208a,
cel-mir-2953, cel-mir-2207, cel-mir-4930, cel-mir-5546, cel-mir-4936, cel-mir-4932, cel-mir-796, cel-mir-243, cel-mir-1833, cel-mir-72, cel-mir-8186-1, cel-mir-2, cel-mir-5545, cel-mir-356b, cel-mir-8205, cel-mir-249, cel-mir-4924, cel-mir-270, cel-mir-8197, cel-mir-8192, cel-mir-52, cel-mir-77, cel-mir-245, cel-mir-356a, cel-mir-41,
cel-mir-4933, cel-mir-87, cel-mir-1824, cel-mir-5549, cel-mir-4920, cel-mir-5593-2, cel-mir-8211, cel-mir-37, cel-mir-1832a, cel-mir-239a, cel-mir-4813, cel-mir-228, cel-mir-2216, cel-mir-5595, cel-mir-8190, cel-mir-4927, cel-mir-86, cel-mir-1828, cel-mir-35, cel-mir-1830, cel-mir-38

Level 2: binding at a promoter supported by high-throughput data (12):
cel-mir-64, cel-mir-59, cel-mir-229, cel-mir-250, cel-mir-61, cel-mir-8186-2, cel-mir-66, cel-mir-4934, cel-let-7, cel-mir-2215, cel-mir-65, cel-mir-2213

Transcription factor: lin-36 (Protein lin-36)
